Organism: Drosophila melanogaster
Source: FlyBase phenotype annotations (phenotypic class, or the anatomical structure affected)

Genes whose perturbation gives this phenotype (5):
- aPKC (atypical protein kinase C): aPKC<psu141> (germline clone, maternal effect) PMID:19789180
- csw (corkscrew): csw<6> PMID:8948575; csw<5> PMID:8948575; csw<LE120> PMID:8948575
- gd (gastrulation-defective): gd<7> (germline clone) PMID:10887086
- Psn (Presenilin): Psn<C2> PMID:10206646; Psn<C1> PMID:10206646
- shg (shotgun): shg<g317> PMID:8598295

Phenotype: neurogenic region
Region that gives rise to the neuroblasts of the central nervous system (Bossing et al., 1996). An anterior region (procephalic neurogenic region) gives rise to the brain and a posterior, ventral region (ventral neuroectoderm) gives rise to the ventral nerve cord and gnathal ganglia (Bossing et al., 1996).
Identifier: FBbt:00001057
Parent terms: is a developing embryonic structure; part of ectoderm
